Organism: Homo sapiens
Source: ChEA3, Enrichr query co-occurrence library
Content: the 300 genes that most often appear with the factor in gene lists submitted for enrichment analysis

Co-occurring genes (299):
NCOA3, LCOR, POLR1G, IL6ST, MBNL1, FEM1C, CHD1, NIPBL, BBX, PRNP, CHD9, ZNF148, PIK3R1, EGR1, AFF4, NUFIP2, EFNA2, BMPR2, FNDC3A, SERPINB8, TRAF3, MKLN1, SRCAP, KMT2C, SCAF11,
PHIP, OSBPL8, LRIG1, ERBIN, TAOK1, PDPK1, ITPRID2, ZBTB38, DDX21, BCLAF1, NRIP1, WNK1, CDK6, RICTOR, NF1, SPAG9, PRRC2C, HOOK3, FNDC3B, TNPO1, ATP11B, PHC3, JMJD1C, GNPDA1, NFAT5,
SLC4A7, OXR1, COLEC11, ZFR, TIPARP, RSF1, CPEB4, ARID4B, RORA, BHLHE40, ATRX, MED13, INSL6, KMT2A, HHAT, SP3, EEA1, ARID5B, ROCK2, HIF1A, FAM13B, QSER1, AKAP13, PHF3, PKN2,
MIER3, FBXO11, FYN, FHIP2A, PDE4D, BRIP1, CREBRF, ZC3H12C, JUN, KMT2E, SUZ12, ROCK1, AURKB, RB1, BIRC6, MAP3K2, UBR3, XRN1, RANBP2, ANKRD12, CDK17, NR3C1, AHNAK, ANKIB1, PXDN,
PIK3C2A, NFKB1, MELTF, UBE3A, MBNL2, ACAP2, ZNF644, AHCTF1, EPRS1, TRIM33, ZBTB10, HECA, PIGU, TET2, CEP350, OTUD4, PPP1R12A, HIPK3, ZNF292, IRS2, ATP2B1, RB1CC1, SMG1, RASA1, DENND1B,
PTP4A1, DNAJB14, TCF12, PIK3CA, EDEM3, PDS5B, ZFC3H1, HECTD1, KLF6, SOS2, FCHO2, SLC38A2, ARL5B, KLF3, TMF1, TMEM106B, WASL, PCGF5, HOOK2, MAP3K1, ZMYM2, HOOK1, INTS6, HNRNPU, USP47,
BTG1, SNX13, ARHGAP5, PAPOLA, NUP153, SOS1, HELZ, DYRK1A, TOR1AIP1, RPS6KA3, MYCBP2, KIF5B, ARHGEF12, PMEPA1, ASAP1, CD2AP, ARHGAP12, ZEB2, ARID2, RUNX1, CTDSP2, SMAD5, KLHL24, NAA15, FRYL,
TGFBR2, ALCAM, STK17B, BRWD1, ZFHX3, TACC1, RFX7, SREK1, TRPS1, TLE4, MAP1B, CDK13, RREB1, DDR2, CAMK2D, HP1BP3, MEF2A, DPYSL2, LPP, TBL1XR1, DENND4C, CPEB2, VPS13C, DDX3X, REV3L,
MLF2, SMCHD1, SPTBN1, GLS2, TOP1, PLEKHA1, ETS1, EGFR, BPTF, FNIP1, MORC3, CCSER2, TNRC6B, PJA2, CDKN1A, RAPGEF2, MAN1A2, ASPH, UTRN, BAZ1A, ZFP36L2, BTG2, ETNK1, PKN1, MYC,
ATP13A3, APC, ADD3, TASOR2, CHD6, ASH1L, SKIL, ZZZ3, PRDM2, CPNE3, SBDS, RBBP6, OSER1, DEK, TCF7L2, RNF138, MGAM, CHD7, MKI67, PHACTR2, ATAD2B, DICER1, ATXN1, FYTTD1, BTAF1,
FBXL3, ZKSCAN1, BAZ2B, CNOT6L, DDX6, KIDINS220, AHR, ATAD2, MATR3, CREB1, CTDSPL2, UGCG, TMED5, RAB8B, CUL5, PURB, CRIM1, FER, XPO1, JUNB, GAPVD1, PNISR, STAG2, RLIM, CCL14,
ASXL2, RBM25, PTPN18, SMIM29, LIFR, UHMK1, MCM2, RSBN1, EFR3A, SF3B1, MIER1, LMBR1, ITGB1, PHF20L1, SON, DUSP12, CEMIP2, ZBTB21, STXBP5, DYRK2, NAMPT, ZMYND11, CCNT2, ARHGAP21

Transcription factor: ZNF800 (zinc finger protein 800)
